# MONOCTANOIN COMPONENT B

Organism: Homo sapiens
Source: Probes & Drugs

Targets (4):
- AMPC: biochemical pActivity 4.75
- DUSP3 (dual specificity phosphatase 3): biochemical pActivity 4.01
- FTL (ferritin light chain): biochemical pActivity 4.7
- KDM4E (lysine demethylase 4E): biochemical pActivity 4.4
